Kohlschutter-Tonz syndrome
Rattus norvegicus, Rat Genome Database disease ontology annotations

A syndrome characterized by severe global developmental delay, early-onset intractable seizures, spasticity, and amelogenesis imperfecta that has material basis in homozygous or compound heterozygous mutation in ROGDI on chromosome 16p13.3.

Identifier: DOID:0111668
Synonyms: amelocerebrohypohidrotic syndrome; epilepsy and yellow teeth; epilepsy-dementia-amelogenesis imperfecta; epilepsy-dementia-amelogenesis imperfecta syndrome; epilepsy, dementia, and amelogenesis imperfecta; Kohlschutter's syndrome
Parent terms: is a autosomal recessive disease; is a dementia; is a epilepsy; is a amelogenesis imperfecta; is a syndrome
Evidence codes: ISO sequence orthology; ISS sequence or structural similarity

Genes annotated directly (1):
- Rogdi (rogdi atypical leucine zipper): ISO from CTD; ISO from OMIM; ISO from ClinVar PMID:16199547; 1 more
